Organism: Gallus gallus
Source: miRDB v6.0
Method: targets predicted by MirTarget, scored from 50 to 100; a score above 80 is most likely real

Predicted targets, score 80 to 90 (95):
- ABRAXAS2 (abraxas 2, BRISC complex subunit)
- ACADSB (acyl-CoA dehydrogenase, short/branched chain)
- ACVR2A (activin A receptor type 2A)
- ALDH5A1 (aldehyde dehydrogenase 5 family member A1)
- ANKRD13A (ankyrin repeat domain 13A)
- AP3M1 (adaptor related protein complex 3 mu 1 subunit)
- ARMC2 (armadillo repeat containing 2)
- ASXL2 (additional sex combs like 2, transcriptional regulator)
- ATF2 (activating transcription factor 2)
- BEND4 (BEN domain containing 4)
- CALN1 (calneuron 1)
- CETN3 (centrin 3)
- CLMP (CXADR like membrane protein)
- COX10 (COX10, heme A:farnesyltransferase cytochrome c oxidase assembly factor)
- CREB5 (cAMP responsive element binding protein 5)
- CRHR2 (corticotropin releasing hormone receptor 2)
- CRKL (CRK like proto-oncogene, adaptor protein)
- DCUN1D3 (defective in cullin neddylation 1 domain containing 3)
- DIPK2A (divergent protein kinase domain 2A)
- DLG5 (discs large MAGUK scaffold protein 5)
- DNAJC11 (DnaJ heat shock protein family (Hsp40) member C11)
- ECE1 (endothelin converting enzyme 1)
- EIF5A2 (eukaryotic translation initiation factor 5A2)
- EMC1 (ER membrane protein complex subunit 1)
- EPHA7 (EPH receptor A7)
- FAM114A1 (family with sequence similarity 114 member A1)
- FAM168B (family with sequence similarity 168 member B)
- FAM76A (family with sequence similarity 76 member A)
- FARP1 (FERM, ARH/RhoGEF and pleckstrin domain protein 1)
- FBN2 (fibrillin 2)
- FGFR1 (fibroblast growth factor receptor 1)
- GABRA1 (gamma-aminobutyric acid type A receptor alpha1 subunit)
- GAPVD1 (GTPase activating protein and VPS9 domains 1)
- GET4 (golgi to ER traffic protein 4)
- GNPTAB (N-acetylglucosamine-1-phosphate transferase alpha and beta subunits)
- HSPA2 (heat shock protein family A (Hsp70) member 2)
- KHDRBS3 (KH RNA binding domain containing, signal transduction associated 3)
- KLF12 (Kruppel-like factor 12)
- LAMP1 (lysosomal associated membrane protein 1)
- LOC693265 (CMD-4)
- LOC770883 (lipase member M-like)
- LRFN2 (leucine rich repeat and fibronectin type III domain containing 2)
- LRRTM3 (leucine rich repeat transmembrane neuronal 3)
- MAML1 (mastermind like transcriptional coactivator 1)
- MAP2K6 (mitogen-activated protein kinase kinase 6)
- MATN3 (matrilin 3)
- MBOAT2 (membrane bound O-acyltransferase domain containing 2)
- MFSD11 (major facilitator superfamily domain containing 11)
- MLF1 (myeloid leukemia factor 1)
- MPZL1 (myelin protein zero like 1)
- NAGA (alpha-N-acetylgalactosaminidase)
- NLRP3 (NLR family pyrin domain containing 3)
- NR3C1 (nuclear receptor subfamily 3 group C member 1)
- NUBP2 (nucleotide binding protein 2)
- NUP210 (nucleoporin 210)
- OAZ2 (ornithine decarboxylase antizyme 2)
- OLAH (oleoyl-ACP hydrolase)
- PDHX (pyruvate dehydrogenase complex component X)
- PDS5A (PDS5 cohesin associated factor A)
- PIK3IP1 (phosphoinositide-3-kinase interacting protein 1)
- PLD4 (phospholipase D family member 4)
- PRKRIP1 (PRKR interacting protein 1 (IL11 inducible))
- PTGS2 (prostaglandin-endoperoxide synthase 2)
- RAD51B (RAD51 paralog B)
- RALGPS1 (Ral GEF with PH domain and SH3 binding motif 1)
- RAPGEF4 (Rap guanine nucleotide exchange factor 4)
- RECQL (RecQ like helicase)
- RUBCN (rubicon autophagy regulator)
- SLC13A4 (solute carrier family 13 member 4)
- SMAD9 (SMAD family member 9)
- SMG7 (SMG7, nonsense mediated mRNA decay factor)
- SNAP47 (synaptosomal associated protein 47)
- SPIN1L (spindlin 1 like)
- SPINT1 (serine peptidase inhibitor, Kunitz type 1)
- ST8SIA1 (ST8 alpha-N-acetyl-neuraminide alpha-2,8-sialyltransferase 1)
- STIL (SCL/TAL1 interrupting locus)
- SUPT20H (SPT20 homolog, SAGA complex component)
- TAFA5 (TAFA chemokine like family member 5)
- TCF12 (transcription factor 12)
- TLCD5D (TLC domain containing 5D)
- TMEM106C (transmembrane protein 106C)
- TMEM163 (transmembrane protein 163)
- TMEM50B (transmembrane protein 50B)
- TMEM86A (transmembrane protein 86A)
- TRAM2 (translocation associated membrane protein 2)
- TXNDC12 (thioredoxin domain containing 12)
- UQCRFS1 (ubiquinol-cytochrome c reductase, Rieske iron-sulfur polypeptide 1)
- USP47 (ubiquitin specific peptidase 47)
- VDAC1 (voltage dependent anion channel 1)
- ZBTB7C (zinc finger and BTB domain containing 7C)
- ZC3H6 (zinc finger CCCH-type containing 6)
- ZCCHC24 (zinc finger CCHC-type containing 24)
- ZFHX4 (zinc finger homeobox 4)
- ZNF423 (zinc finger protein 423)
- ZNF654 (zinc finger protein 654)

Predicted targets, score 90 to 100 (55):
- ACSL4 (acyl-CoA synthetase long chain family member 4)
- ADAMTS6 (ADAM metallopeptidase with thrombospondin type 1 motif 6)
- ADAMTS9 (ADAM metallopeptidase with thrombospondin type 1 motif 9)
- ADAMTSL2 (ADAMTS like 2)
- ANKRD13C (ankyrin repeat domain 13C)
- AP1S2 (adaptor related protein complex 1 sigma 2 subunit)
- ASXL3 (additional sex combs like 3, transcriptional regulator)
- BCL9 (BCL9 transcription coactivator)
- BMPR1A (bone morphogenetic protein receptor type 1A)
- BTAF1 (B-TFIID TATA-box binding protein associated factor 1)
- CA10 (carbonic anhydrase 10)
- CACNA2D1 (calcium voltage-gated channel auxiliary subunit alpha2delta 1)
- CD2AP (CD2 associated protein)
- CGN (cingulin)
- CHPF (chondroitin polymerizing factor)
- CIB3 (calcium and integrin binding family member 3)
- CSTF3 (cleavage stimulation factor subunit 3)
- DNAAF9 (dynein axonemal assembly factor 9)
- DNAJC13 (DnaJ heat shock protein family (Hsp40) member C13)
- EGLN3 (egl-9 family hypoxia inducible factor 3)
- ELL2 (elongation factor for RNA polymerase II 2)
- EPHA5 (EPH receptor A5)
- EPHB2 (EPH receptor B2)
- GLI2 (GLI family zinc finger 2)
- GLIS3 (GLIS family zinc finger 3)
- GLMP (glycosylated lysosomal membrane protein)
- HGSNAT (heparan-alpha-glucosaminide N-acetyltransferase)
- IGF2R (insulin like growth factor 2 receptor)
- JPH3 (junctophilin 3)
- LYRM1 (LYR motif containing 1)
- MED1 (mediator complex subunit 1)
- MGAT3 (beta-1,4-mannosyl-glycoprotein 4-beta-N-acetylglucosaminyltransferase)
- MVB12B (multivesicular body subunit 12B)
- NOLC1 (nucleolar and coiled-body phosphoprotein 1)
- NRBF2 (nuclear receptor binding factor 2)
- NTRK2 (neurotrophic receptor tyrosine kinase 2)
- RAB22A (RAB22A, member RAS oncogene family)
- RASGEF1A (RasGEF domain family member 1A)
- RERE (arginine-glutamic acid dipeptide repeats)
- SEC63 (SEC63 homolog, protein translocation regulator)
- SERINC2 (serine incorporator 2)
- SKIDA1 (SKI/DACH domain containing 1)
- SLC12A7 (solute carrier family 12 member 7)
- SPRED1 (sprouty related EVH1 domain containing 1)
- ST7 (suppression of tumorigenicity 7)
- TM6SF1 (transmembrane 6 superfamily member 1)
- TOX3 (TOX high mobility group box family member 3)
- TP53INP1 (tumor protein p53 inducible nuclear protein 1)
- TPRA1 (transmembrane protein adipocyte associated 1)
- TRIP12 (thyroid hormone receptor interactor 12)
- TTC13 (tetratricopeptide repeat domain 13)
- USP12-like (ubiquitin specific peptidase 12-like)
- VCL (vinculin)
- ZNF800 (zinc finger protein 800)
- ZSWIM5 (zinc finger SWIM-type containing 5)

Transcript models since retired from RefSeq, score 80 or more (86):
- XM_015297991
- XM_015294810
- XM_015285552
- XM_015295291
- XM_015288097
- XM_015277409
- XM_420892
- XM_015277524
- XM_015278612
- XM_015274336
- XM_015279986
- XM_015284603
- XM_015292645
- XM_015300197
- XM_015286338
- XM_015286329
- XM_015285179
- XM_015292652
- XM_015301205
- XM_015280251
- XM_015279783
- XM_015276966
- XM_015294806
- XM_015281988
- XM_015281989
- XM_015286046
- XM_015276967
- XM_015278610
- XM_015286315
- XM_015292665
- XM_015294823
- XM_015300449
- XM_015276970
- XM_015300196
- XM_015274341
- XM_015278292
- XM_015285185
- XM_015275812
- XM_015280609
- XM_015294809
- XM_004948024
- XM_015275811
- XM_015292628
- XM_015281094
- XM_015290375
- XM_015285194
- XM_015277519
- XM_015297597
- XM_004948028
- XM_015275814
- XM_015285099
- XM_004939091
- XM_015286311
- XM_015285653
- XM_015280252
- XM_004937195
- XM_015296714
- XM_015279781
- XM_015297362
- XM_015286320
- XM_015277408
- XM_015280412
- XM_015286341
- XM_015282141
- XM_015289787
- XM_015293057
- XM_015292661
- XM_015292274
- XM_004938330
- XM_004948025
- XM_015280708
- XM_004935375
- XM_015278614
- XM_015292636
- XM_015274333
- XM_015294033
- XM_015284535
- XM_015286332
- XM_015285654
- XM_015289611
- XM_015293637
- XM_015297817
- XM_004935497
- XM_015287355
- XM_015294807
- XM_015280610

microRNA: gga-miR-130a-5p
